# TMF1 (TATA element modulatory factor 1)

Organism: Homo sapiens
Source: ChEA3 tissue library, lung
Content: genes co-expressed with the factor in samples of this tissue

Co-expressed genes (300):
ROCK1, CCDC186, PPP1R2, MORC3, ITSN2, DNAJB14, UFL1, GCC2, ARAP2, UBR1, FAS, CASP8AP2, ANTXRLP1, JMJD1C, TUT7, DENND1B, UBR2, AKAP13, PRDM2, SETX, PZP2P, RASA2, MIER1, PPP1R12A, RBL2,
SNRK, CREB1, PARP8, PTEN, CNTRL, SETD2, RP11-1277A3.2, KAT6B, XRN1, RNF19A, PHF3, ATXN7, HMBOX1, PGGT1B, LNPEP, KMT2E, KIAA0040, SPECC1L-ADORA2A, SPG11, ATOSA, CEP85L, SEC22B, ATF7IP, TNKS2, ANKRD12,
STIM2, NT5C1B, PJA2, ITGA4, SMC5, LTN1, RCAN3, PARGP1, ZNF267, YTHDF3, CBLB, RPL18P10, RAPGEF6, KRT18P31, BTG1P1, FAM13B, LYST, HAPSTR1, ANKRD18CP, SPATA13, GOLM2, CHD2, TRGV1, CTC-527H23.1, PRR13P1,
RP11-295P9.13, RC3H1, SPOPL, STK4, ARID4B, SCAPER, CELF2, TAS2R12P, HELZ, RP11-231C14.6, WAPL, RAB11FIP2, AF011889.5, DPYD, RP11-23J9.7, IFI16, RP11-113C12.4, EMB, EPC1, ERAP1, AKAP9, ZNF644, KIF27, ABCB1, ZNF292,
PTPN22, FBXW7, PDXDC1, PDXDC2P, EFCAB14, BMS1P4, SVIL2P, HMGN2P28, ZFP90, CASP1P2, PTPRC, RP11-184J23.2, RP11-343C2.9, ZBTB1, ZFY, AC007283.4, WASHC2A, NCOA2, LEF1, STX17, RPL23AP34, ZNF101P2, SP140, PARG, RP1-37E16.12,
TENT2, BMS1P7, SLFN5, OFD1, AC007875.2, IFNAR2, IL21, VCPIP1, STK17B, ARRDC3, AKTIP, HIPK1, GOLGA4, ERCC5, RP11-353N4.5, MAP3K2, ZRANB1, ZDHHC4P1, AC009120.3, RP11-206L10.8, ZNF800, ZNF737, DDX6, CEP350, MRPL35P3,
LATS1, MBNL1, AC092798.2, NFATC3, LRRC37A15P, RPS3AP34, OR2A1, PLGLB2, AC004381.8, ZNF518A, RP11-403I13.4, RP11-848G14.2, ZNF33A, MGAT4A, RESF1, GOLGB1, FAM238A, CYLD, RP11-368M16.7, ANKRD44, RP4-665N4.4, LONP2, RSU1P3, INO80D, SUGT1P2,
RP11-605P22.1, PDCD4, ADAM20, AL365273.1, KLF12, BMS1P2, RP11-477J21.2, OSBPL8, SMARCA2, DIAPH2, DPPA2P4, CTC-250P20.2, OR5E1P, GNG2, ZNF512, HERC1, TENT5C, CH17-385C13.2, RP11-613H2.1, ZNF831, OR7E13P, RP11-16E23.4, GLULP5, CH17-472G23.4, ENPP7P5,
PDZK1P1, MAP3K1, PFN1P8, COX7BP2, OR2C3, RP11-403I13.9, GPR79P, DOCK10, RP11-303G3.6, CDYL2, RP11-481L19.2, TRBV11-1, VENTXP6, CCND2, SMCHD1, POLK, CTD-2207L17.1, CCDC196, SLC30A5, AGAP5, TANK, CALM1, RP11-146B14.1, BP-2189O9.2, CSPG4P5,
RP11-141C7.2, PFN1P4, ARHGEF3, RP11-481L19.3, XX-FW81066F1.2, FAM91A1, EEF1DP7, SP100, OR8T1P, RP13-228J13.10, RP11-84A14.6, CCDC150P1, ENPP7P1, CD48, PFN1P3, OR2A42, RP11-1280N14.3, CENPC, CLDN34, TRAPPC11, DEFB109B, AGAP13P, OR52H2P, CHD9, LRRC77P,
RP11-508N22.9, RP11-100G15.12, RP11-741G21.1, PLGLA, TAOK1, OR5BT1P, OR10AB1P, CYP4A26P, RP11-346M5.1, RP11-74M13.5, AC007272.3, SPATA20P1, RP13-210D15.4, BMS1P21, NLRC5, RP11-727A23.8, RP11-586K12.13, RP11-402G3.5, ATRX, EIF2AK3, KDM5A, MED28P8, CYP2G1P, OR7E101P, SPINK7,
VPS11, RP1-172H20.4, IFITM4P, BCRP1, LAP3, TPP2, XXBAC-BPG181B23.6, OR5BK1P, CDK17, ELF1, ARHGEF6, LGALS9DP, AC005779.2, DCP1A, DTHD1, PTP4A1P6, CTC-312O10.2, RP11-15B24.3, CCSER2, AC131097.4, HCG22, STAT4, TC2N, SIGLEC22P, IKZF5
